Phenotype: shrinker
Species: Caenorhabditis elegans
Database: WormBase phenotype annotations
Description: The whole body undergoes longitudinal shortening in response to head touch or tail touch (Wormatlas).
Identifier: WBPhenotype:0000563
Parent terms: is a spastic locomotion

Genes whose perturbation gives this phenotype (10):
- gas-2: (allele) WBPaper00002037
- snt-1 (C2 domain-containing protein;Synaptotagmin-1): (allele) WB:WBVar00088803
- twk-18 (TWiK family of potassium channels protein 18): (allele) WB:WBVar00144388
- unc-25 (Glutamate decarboxylase;Glutamate decarboxylase 1): (allele) WBPaper00004889; (allele) WB:WBVar00143073; (allele) WB:WBVar01473873; 2 more
- unc-30 (Homeobox domain-containing protein;Homeobox protein unc-30): (allele) WB:WBVar00143025; (RNAi) WBPaper00004889
- unc-43 (Calcium/calmodulin-dependent protein kinase II association-domain domain-containing protein;Calcium/calmodulin-dependent protein kinase type II): (allele) WB:WBVar00143187
- unc-46 (Lysosome-associated membrane glycoprotein 5): (allele) WB:WBVar00143011; (allele) WB:WBVar00143095
- unc-47 (Vesicular GABA transporter): (allele) WB:WBVar00143102; (RNAi) WBPaper00004889
- unc-49 (Gamma-aminobutyric acid receptor subunit beta;Neur_chan_memb domain-containing protein;Neurotransmitter-gated ion-channel ligand-binding domain-containing protein;Neurotransmitter-gated ion-channel transmembrane domain-containing protein;uncharacterized protein): (allele) WBPaper00003576; (allele) WBPaper00066861; (allele) WB:WBVar00090125; 1 more
- unc-68 (Ryanodine receptor): (allele) WB:WBVar00143286; (allele) WB:WBVar00143612; (allele) WB:WBVar00144733; 4 more
